# oleoyl-CoA ligase activity

Organism: Schizosaccharomyces pombe
Source: Gene Ontology annotations
Aspect: molecular function
Evidence codes: IMP mutant phenotype

Catalysis of the reaction: ATP + oleic acid + CoA = AMP + diphosphate + oleoyl-CoA.

Genes annotated directly (1):
- lcf1 (long-chain-fatty-acid-CoA ligase Lcf1): enables, IMP PMID:12684881; IMP PMID:18071249

Identifier: GO:0090434
Synonyms: oleoyl-CoA synthetase activity
Parent terms: is a long-chain fatty acid-CoA ligase activity
